Organism: Homo sapiens
Source: miEAA, miRPathDB GO Molecular function mature

microRNAs (4):
- hsa-miR-34a-5p
- hsa-miR-6867-3p
- hsa-miR-26a-1-3p
- hsa-miR-205-5p

microRNA set: acyl-CoA ligase activity
